Phenotype: Chorioretinal atrophy
Species: Homo sapiens
Database: Human Phenotype Ontology gene annotations
Description: Atrophy (wasting) of the choroid and retinal layers of the fundus.
Identifier: HP:0000533
Synonyms: Chorioretinal degeneration; Chorioretinal thinning
Parent terms: is a Abnormal chorioretinal morphology
Child terms with annotated genes: Paravenous chorioretinal atrophy (1); Peripapillary chorioretinal atrophy (5); Choriocapillaris atrophy (8)

Genes with this phenotype in their diseases (55):
- ADAMTS18 (ADAM metallopeptidase with thrombospondin type 1 motif 18): microcornea-myopic chorioretinal atrophy (OMIM:615458, 8/8)
- ALMS1 (ALMS1 centrosome and basal body associated protein): Severe early-childhood-onset retinal dystrophy (ORPHA:364055, occasional)
- C1QTNF5 (C1q and TNF related 5): Late-onset retinal degeneration (ORPHA:67042, frequent); late-onset retinal degeneration (OMIM:605670)
- CABP4 (calcium binding protein 4): Severe early-childhood-onset retinal dystrophy (ORPHA:364055, occasional)
- CHM (CHM Rab escort protein): choroideremia (OMIM:303100, 20/20); Choroideremia (ORPHA:180, occasional)
- CLCN2 (chloride voltage-gated channel 2): leukoencephalopathy with mild cerebellar ataxia and white matter edema (OMIM:615651, 1/6)
- CLN3 (CLN3 lysosomal/endosomal transmembrane protein, battenin): retinitis pigmentosa 101 (OMIM:621548, 6/6)
- COL18A1 (collagen type XVIII alpha 1 chain): Knobloch syndrome 1 (OMIM:267750, 21/21)
- COL8A2 (collagen type VIII alpha 2 chain): Posterior polymorphous corneal dystrophy (ORPHA:98973, very rare)
- COL9A1 (collagen type IX alpha 1 chain): Stickler syndrome, type 4 (OMIM:614134, 3/3)
- CRB1 (crumbs cell polarity complex component 1): Leber congenital amaurosis 8 (OMIM:613835, 1/3)
- CRX (cone-rod homeobox): cone-rod dystrophy 2 (OMIM:120970)
- CTNNB1 (catenin beta 1): Familial exudative vitreoretinopathy (ORPHA:891, occasional)
- CYP4V2 (cytochrome P450 family 4 subfamily V member 2): Bietti crystalline dystrophy (ORPHA:41751, frequent); Bietti crystalline corneoretinal dystrophy (OMIM:210370)
- DPP6 (dipeptidyl peptidase like 6): intellectual developmental disorder, autosomal dominant 33 (OMIM:616311, 1/6)
- EYS (EGF-like photoreceptor maintenance factor): retinitis pigmentosa 25 (OMIM:602772, very rare)
- FSCN2 (fascin actin-bundling protein 2, retinal): retinitis pigmentosa 30 (OMIM:607921)
- FZD4 (frizzled class receptor 4): Familial exudative vitreoretinopathy (ORPHA:891, occasional)
- GRHL2 (grainyhead like transcription factor 2): Posterior polymorphous corneal dystrophy (ORPHA:98973, very rare)
- GUCA1A (guanylate cyclase activator 1A): Central areolar choroidal dystrophy (ORPHA:75377, occasional)
- GUCY2D (guanylate cyclase 2D, retinal): cone-rod dystrophy 6 (OMIM:601777, 6/6); Central areolar choroidal dystrophy (ORPHA:75377, occasional); choroidal sclerosis (OMIM:215500)
- HADHA (hydroxyacyl-CoA dehydrogenase trifunctional multienzyme complex subunit alpha): Long chain 3-hydroxyacyl-CoA dehydrogenase deficiency (ORPHA:5, occasional)
- HMX1 (H6 family homeobox 1): oculoauricular syndrome (OMIM:612109, 1/3)
- JAG1 (jagged canonical Notch ligand 1): Alagille syndrome due to a JAG1 point mutation (OMIM:118450)
- KCNJ13 (potassium inwardly rectifying channel subfamily J member 13): Severe early-childhood-onset retinal dystrophy (ORPHA:364055, occasional)
- KRAS (KRas proto-oncogene, GTPase): oculoectodermal syndrome (OMIM:600268, 1/2)
- LCA5 (lebercilin LCA5): Severe early-childhood-onset retinal dystrophy (ORPHA:364055, occasional)
- LIM2 (lens intrinsic membrane protein 2): cataract 19 multiple types (OMIM:615277, 3/11)
- LRAT (lecithin retinol acyltransferase): Severe early-childhood-onset retinal dystrophy (ORPHA:364055, occasional)
- LRP5 (LDL receptor related protein 5): Familial exudative vitreoretinopathy (ORPHA:891, occasional)
- NDE1 (nudE neurodevelopment protein 1): Hydranencephaly (ORPHA:2177, occasional)
- NDP (norrin cystine knot growth factor NDP): Familial exudative vitreoretinopathy (ORPHA:891, occasional)
- NHEJ1 (non-homologous end joining factor 1): Microphthalmia/Coloboma 13 (OMIM:620968, 1/1)
- NRL (neural retina leucine zipper): retinitis pigmentosa 27 (OMIM:613750)
- OAT (ornithine aminotransferase): Gyrate atrophy of choroid and retina (ORPHA:414, very frequent); ornithine aminotransferase deficiency (OMIM:258870, 1/1)
- OTX2 (orthodenticle homeobox 2): Severe early-childhood-onset retinal dystrophy (ORPHA:364055, occasional)
- OVOL2 (ovo like zinc finger 2): Posterior polymorphous corneal dystrophy (ORPHA:98973, very rare)
- PAX2 (paired box 2): renal coloboma syndrome (OMIM:120330)
- PNPLA6 (patatin like domain 6, lysophospholipase): Boucher-Neuhauser syndrome (OMIM:215470, 8/9); Oliver-McFarlane syndrome (OMIM:275400, 7/7); Laurence-Moon syndrome (OMIM:245800, 3/4)
- POU3F4 (POU class 3 homeobox 4): Xq21 microdeletion syndrome (ORPHA:1435, very frequent)
- PRPH2 (peripherin 2): retinitis pigmentosa 7 (OMIM:608133, occasional); Severe early-childhood-onset retinal dystrophy (ORPHA:364055, occasional); choroidal dystrophy, central areolar 2 (OMIM:613105); 1 more
- RNU7-1 (RNA, U7 small nuclear 1): Aicardi-Goutieres syndrome 9 (OMIM:619487, 1/16)
- ROM1 (retinal outer segment membrane protein 1): retinitis pigmentosa 7 (OMIM:608133, occasional)
- RP2 (RP2 activator of ARL3 GTPase): retinitis pigmentosa 2 (OMIM:312600)
- RPE65 (retinoid isomerohydrolase RPE65): Severe early-childhood-onset retinal dystrophy (ORPHA:364055, occasional); retinitis pigmentosa 87 with choroidal involvement (OMIM:618697)
- RPGRIP1 (RPGR interacting protein 1): Leber congenital amaurosis 6 (OMIM:613826, 4/5)
- SAG (S-antigen visual arrestin): retinitis pigmentosa 47 (OMIM:613758)
- SLC25A15 (solute carrier family 25 member 15): Hyperornithinemia-hyperammonemia-homocitrullinuria syndrome (ORPHA:415, very rare); ornithine translocase deficiency (OMIM:238970, very rare)
- SPATA7 (spermatogenesis associated 7): Severe early-childhood-onset retinal dystrophy (ORPHA:364055, occasional)
- TIMP3 (TIMP metallopeptidase inhibitor 3): Sorsby fundus dystrophy (OMIM:136900); Sorsby fundus dystrophy (ORPHA:59181, occasional)
- TSPAN12 (tetraspanin 12): Familial exudative vitreoretinopathy (ORPHA:891, occasional)
- VCAN (versican): Wagner disease (ORPHA:898, frequent); Wagner disease (OMIM:143200)
- VSX1 (visual system homeobox 1): Posterior polymorphous corneal dystrophy (ORPHA:98973, very rare)
- ZEB1 (zinc finger E-box binding homeobox 1): Posterior polymorphous corneal dystrophy (ORPHA:98973, very rare)
- ZNF408 (zinc finger protein 408): Familial exudative vitreoretinopathy (ORPHA:891, occasional); exudative vitreoretinopathy 6 (OMIM:616468, 2/6)

Further genes annotated to more specific terms (6):
ACVRL1, CDH3, CFH, CFI, EFEMP1, TEAD1
